Organism: Mus musculus
Source: MouseCyc, ConsensusPathDB

Genes (6):
Arg2, Asl, Arg1, Otc, Ass1, Cps1

Pathway: urea cycle
